Organism: Arabidopsis thaliana
Source: miEAA, miRBase Seed family mature

microRNAs (1):
ath-miR3932b-5p

microRNA set: UUGACGU
